Transcription factor: ZNF557 (zinc finger protein 557)
Species: Homo sapiens
Database: ChEA3 tissue library, fibroblast
Content: genes co-expressed with the factor in samples of this tissue

Co-expressed genes (300):
CA5A FFAR2 RPS6KA5 ZNF891 KIN METTL2A XKR4 ZBTB25 MDM4 RP11-307A17.2 KLRD1 NOS1 TVP23C CRX GPR157 CTD-2521M24.4 APOOL RBM22P2 MORN3 ZNF506 NPFFR1 IKZF3 ELAPOR1 LYRM7 SLC36A2
PDZD7 TSLIG3C SH2D3A TCF23 PSPN PDE6A ZNF835 ZNF383 BORCS8 HAMP TSLIG1 GCNT3 ZNF793 ZNG1E NUGGC PTCHD1 SLC26A8 GGT6 INO80C PRRG4 ANKS1B RHOH PIGP PCDHA4 CEP43
FBXO48 RP11-15G8.1 SLC30A7 SLC24A4 CCDC122 CRPPA LAIR1 PLIN5 CDC42SE2 CHST6 EYS FAM221A SPMIP5 DNAL1 C2orf81 RP11-229P13.2 SCAND2P MOGAT3 SCRG1 SPATA6L CCDC30 MYH7B SCYL3 CFAP92 MGAT4C
MEIOC GPR37L1 CFAP69 SLFN12L TAF8 MYLK3 ICA1L ZNF674 FAM227A RPLP0P2 ASRGL1 FRRS1L C5AR2 TNRC6B FCRL5 SPATA17 CNR2 CFAP97D1 ABHD18 TMEM68 GPALPP1 PPM1K ZFP14 RP11-111M22.2 TNFRSF9
RP5-1000K24.2 SPN ATP10B CLEC7A ZNF419 DDX52 ESR2 SCLY ZNF527 MPLKIP MTO1 MRPL42 ADGRD2 DRC8 TIPE1 LGI1 PTAFR TMEM266 CDC20B CCDC144BP EFCAB11 MRPS23 ZNF556 ACSL6 TTC39C
CFAP107 PRKN DMAC2L RDH16 ACOT11 NCMAP EMP2 SERPINA10 PRAM1 GPR83 RP11-536C10.3 RSRC1 MRPS17P1 MYO15A ALDH6A1 SLC14A2 PER2 ZDHHC15 GABRG3 IYD ADGRF1 PTPN7 PIAS2 ITGAX RP11-809N15.3
KIR3DX1 BCL10 ZNF562 DNAAF1 ZBTB20 SRARP ZC3H11D C4BPB OLA1P3 NKAP C4orf36 ZNF397 ALG14 ABCC6 CFAP221 NIBAN3 HLA-DQA1 BAG4 KCNK3 SLC16A10 SLC29A4 TBC1D32 HTN1 GOLGA8R SLC15A1
ZNF26 ZNF8 TPH2 TOR1AIP2 PGBD4 TMEM33 HINFP ZNF19 SLC1A6 DR1 RP11-153M7.3 NOTCH4 AC156455.2 SLC25A16 ZNF785 LLPH CD226 REXO1L1P CCDC125 ACOXL NLRP12 ARL11 INPP5B SEC22A CABP4
ZNF665 MPZL3 YWHAQP5 RP11-354K4.1 C1orf167 TMPRSS11BNL RP1-34L19.1 AC000367.1 CYP46A1 TRIM38 LYRM4 MZB1 SFXN2 MCF2L2 RRN3P1 RP11-551L14.4 FAM153B ZNF570 EFCAB12 RASSF6 KYNU RBFOX3 ZNF268 ZNF200 HNRNPA1P54
TNIP3 RPS27L OPRD1 KCNB1 SPCS1 AC016712.1 PGM5P2 STRC BCAS4 EIF4E USE1 STRN3 GDPGP1 EXOSC6 HEMK1 ERN2 GLIPR1L2 HELB SLC25A45 BDH1 MS4A2 PAFAH1B2 WBP2NL BROX HIF3A
POU5F1B ACSM2A ZNG1C RP11-10O17.1 ZNF568 RP11-503N18.5 SLITRK5 BPNT1 CD84 LDLRAD1 TMEM41A TBC1D7 TCAF2 UNC13C CREG2 RAD51C THAP5 AP002962.1 ZSWIM1 FAM228B DGKB ZNF471 LRTOMT LIPH RPS6P20
SENP5 PSMG4 FAM186A ZYG11A SP110 GYG2P1 RO60 FER1L5 SLC52A1 STPG1 TRIM73 MEFV FCRL2 KSR2 COMMD4 C3orf62 RRN3P3 SLC26A4 COL28A1 AGO3 FGF13 SLC6A20 KLK10 SPIB RPS6KL1
